# prenylated protein catabolic process

Organism: Bos taurus
Source: Gene Ontology annotations
Aspect: biological process
Evidence codes: IBA biological aspect of ancestor; IEA electronic annotation

The chemical reactions and pathways resulting in the breakdown of prenylated proteins.

Genes annotated directly (2):
- PCYOX1 (prenylcysteine oxidase 1): involved in, IBA; IEA
- PCYOX1L (prenylcysteine oxidase 1 like): involved in, IBA

Identifier: GO:0030327
Synonyms: prenylated protein breakdown; prenylated protein catabolism; prenylated protein degradation
Parent terms: is a modification-dependent protein catabolic process
